# PERK-mediated unfolded protein response

Organism: Xenopus tropicalis
Source: Gene Ontology annotations
Aspect: biological process
Evidence codes: ISS sequence or structural similarity

The series of molecular signals mediated by the endoplasmic reticulum membrane stress sensor PERK (PKR-like ER kinase). Begins with activation of PERK in response to endoplasmic reticulum (ER) stress and ends with regulation of a downstream cellular process, e.g. transcription. The main substrate of PERK is the translation initiation factor eIF2alpha. Serine-phosphorylation of eIF2alpha by PERK inactivates eIF2alpha and inhibits general protein translation. In addition, eIF2alpha phosphorylation preferentially increases the translation of selective mRNAs such as ATF4 (activating transcription factor 4), which up regulates a subset of UPR genes required to restore folding capacity.

Genes annotated directly (1):
- eif2s1 (eukaryotic translation initiation factor 2 subunit alpha): acts upstream of or within, ISS

Identifier: GO:0036499
Synonyms: endoplasmic reticulum unfolded protein response; PERK signaling; PERK branch of UPR; PKR-like ER kinase signal transduction; UPR signaling by PERK stress sensor
Parent terms: is a ER-nucleus signaling pathway; is a endoplasmic reticulum unfolded protein response; is a integrated stress response signaling
